# Marfan syndrome type 2 ORPHA:284973

Organism: Homo sapiens
Source: Enrichr library Orphanet Augmented 2021
Set type: genes associated with a disease
Resource: http://www.orphadata.org/

Genes (101):
TMEM71 CASP1 TLR1 PSMB8 CTSS IL4R TAPBPL SGK1 TLR4 LY96 MVP TMBIM1 ANPEP CD44 PARP4 GLIPR1 NFKBIZ THBD CTSO IFNGR1 KLF2 AHR NLRC5 ANTXR2 TGFBI
PTGER4 APOL6 GBP2 TRIM38 IL7R TNFSF12 RBMS1 TRIM34 CASP4 GSDMD S100A6 APOL3 CTSB IRF1 SERPINB1 TNFRSF1A CPQ PARP12 ZFP36 DAB2 ENG ANXA1 STAT6 KLF6 DTX3L
UBA7 ETS1 RUNX1 B2M DPYD GBP3 ITM2B DDX60 TGFB1 ITGA5 MOB3C APOL1 ADGRE5 SLFN5 CAST TMEM204 FOSL2 ERAP2 ELK3 DDX60L CD68 MLKL CARD6 SAMD9L VSIR
S100A10 ANXA11 LRP10 SQOR IFI16 BTN3A3 SAMD9 ACSL5 RIN3 CAVIN2 MDFIC CARD16 SP100 PHF11 GBP1 S100A4 STING1 ERAP1 JAK1 SP140L RIPK1 SERPINB8 TCIRG1 TGFBR2 DUSP6
NT5E
